# lyme

Organism: Homo sapiens
Source: Harmonizome dataset GeneRIF Biological Term Annotations
Set type: biological term
Association: gene-biological term associations from literature-supported statements describing functions of genes
Measurement: association by literature curation

Genes (27):
TP53, PTGS2, MMP9, CCR7, IL17A, ENO2, PTGS1, GLB1, HSPD1, CCL2, MMP1, IL1B, MAPK14, TLR2, TGFB1, TLR1, CXCL11, MMP13, CXCL13, GSN, FUCA1, HLA-DQA1, IL6, NFKB1, HLA-DRB1,
KRT10, CD38
